# GOBP_REGULATION_OF_FEMALE_GONAD_DEVELOPMENT

Organism: Homo sapiens
Source: MSigDB 2026.2.Hs, GO biological process

regulation of female gonad development

Members (6):
INSR, NR5A1, GDF9, RETN, ZFPM2, WT1

Exact source: GO:2000194
